microRNA set: transcription corepressor activity
Species: Homo sapiens
Database: miEAA, miRPathDB GO Molecular function mature

microRNAs (33):
hsa-let-7c-3p, hsa-let-7f-2-3p, hsa-miR-101-3p, hsa-miR-1185-1-3p, hsa-miR-1185-2-3p, hsa-miR-1203, hsa-miR-138-5p, hsa-miR-141-3p, hsa-miR-198, hsa-miR-19a-3p, hsa-miR-200a-3p, hsa-miR-214-3p, hsa-miR-2277-5p, hsa-miR-27a-3p, hsa-miR-29c-3p, hsa-miR-29c-5p, hsa-miR-30c-5p, hsa-miR-34a-3p, hsa-miR-374a-5p, hsa-miR-423-5p, hsa-miR-4536-3p, hsa-miR-493-3p, hsa-miR-517b-3p, hsa-miR-548l, hsa-miR-584-3p,
hsa-miR-598-3p, hsa-miR-6081, hsa-miR-615-3p, hsa-miR-6165, hsa-miR-628-3p, hsa-miR-6814-3p, hsa-miR-6872-5p, hsa-miR-7112-3p
